Gene list: Hepatorenal syndrome
Species: Homo sapiens
Database: Enrichr library Rare Diseases GeneRIF Gene Lists
Set type: genes associated with a disease
Resource: https://www.ncbi.nlm.nih.gov/gene/about-generif

Genes (10):
- ACE (angiotensin I converting enzyme)
- CST3 (cystatin C)
- EDN1 (endothelin 1)
- FABP1 (fatty acid binding protein 1)
- HAVCR1 (hepatitis A virus cellular receptor 1)
- IL18 (interleukin 18)
- LCN2 (lipocalin 2)
- MIR122 (microRNA 122)
- SLC2A2 (solute carrier family 2 member 2)
- TLR4 (toll like receptor 4)
